solitary
Homo sapiens, Harmonizome dataset GeneRIF Biological Term Annotations

Set type: biological term
Association: gene-biological term associations from literature-supported statements describing functions of genes
Measurement: association by literature curation

Genes (57):
- ACE (angiotensin I converting enzyme)
- ADAM17 (ADAM metallopeptidase domain 17)
- AFP (alpha fetoprotein)
- AKT1 (AKT serine/threonine kinase 1)
- ALK (ALK receptor tyrosine kinase)
- BCL2 (BCL2 apoptosis regulator)
- BRAF (B-Raf proto-oncogene, serine/threonine kinase)
- BRCA2 (BRCA2 DNA repair associated)
- CCND1 (cyclin D1)
- CD34 (CD34 molecule)
- CD44 (CD44 molecule (IN blood group))
- CD99 (CD99 molecule (Xg blood group))
- CDC73 (cell division cycle 73)
- CDH1 (cadherin 1)
- CDX2 (caudal type homeobox 2)
- CEACAM5 (CEA cell adhesion molecule 5)
- CEP290 (centrosomal protein 290)
- CGA (glycoprotein hormones, alpha polypeptide)
- CTNNB1 (catenin beta 1)
- CYGB (cytoglobin)
- CYP17A1 (cytochrome P450 family 17 subfamily A member 1)
- DSG2 (desmoglein 2)
- EZH2 (enhancer of zeste 2 polycomb repressive complex 2 subunit)
- GABRA1 (gamma-aminobutyric acid type A receptor subunit alpha1)
- GABRB1 (gamma-aminobutyric acid type A receptor subunit beta1)
- GHRL (ghrelin and obestatin prepropeptide)
- GLMN (glomulin)
- GRIA2 (glutamate ionotropic receptor AMPA type subunit 2)
- HNF1B (HNF1 homeobox B)
- IGF2 (insulin like growth factor 2)
- KIT (KIT proto-oncogene, receptor tyrosine kinase)
- KRAS (KRas proto-oncogene, GTPase)
- KRT5 (keratin 5)
- KRT75 (keratin 75)
- MLH1 (mutL homolog 1)
- MMP2 (matrix metallopeptidase 2)
- MTOR (mechanistic target of rapamycin kinase)
- MUC1 (mucin 1, cell surface associated)
- MUC16 (mucin 16, cell surface associated)
- MUC5AC (mucin 5AC, oligomeric mucus/gel-forming)
- NAB2 (NGFI-A binding protein 2)
- NF1 (neurofibromin 1)
- NGB (neuroglobin)
- NOS3 (nitric oxide synthase 3)
- NOTCH1 (notch receptor 1)
- PTGS2 (prostaglandin-endoperoxide synthase 2)
- RAD51 (RAD51 recombinase)
- RB1 (RB transcriptional corepressor 1)
- SMAD4 (SMAD family member 4)
- SMARCB1 (SWI/SNF related BAF chromatin remodeling complex subunit B1)
- SNAI2 (snail family transcriptional repressor 2)
- SPP1 (secreted phosphoprotein 1)
- STAT6 (signal transducer and activator of transcription 6)
- TP53 (tumor protein p53)
- TWIST1 (twist family bHLH transcription factor 1)
- VEGFA (vascular endothelial growth factor A)
- VIM (vimentin)
